Organism: Homo sapiens
Source: GenCC gene-disease validity submissions

Genes (1):
- TMEM67 (transmembrane protein 67): strong (autosomal recessive, Ambry Genetics); strong (autosomal recessive, Labcorp Genetics (formerly Invitae)) PMID:20232449

Disease: Joubert syndrome 6
Identifier: MONDO:0012539
